negative regulation of gene expression, epigenetic (GO:0045814)
Mus musculus, miEAA, GO Annotations indirect mature

microRNAs (63):
- mmu-miR-1199-5p
- mmu-miR-3089-5p
- mmu-miR-466e-3p
- mmu-miR-1b-5p
- mmu-miR-466c-3p
- mmu-miR-876-5p
- mmu-miR-690
- mmu-miR-10b-5p
- mmu-miR-214-3p
- mmu-miR-292a-5p
- mmu-miR-466o-3p
- mmu-miR-1843a-5p
- mmu-miR-665-3p
- mmu-miR-137-3p
- mmu-miR-511-5p
- mmu-miR-1195
- mmu-miR-706
- mmu-miR-181a-5p
- mmu-miR-344-3p
- mmu-miR-24-3p
- mmu-miR-546
- mmu-miR-10a-5p
- mmu-miR-877-5p
- mmu-miR-466n-3p
- mmu-miR-466p-3p
- mmu-miR-466l-3p
- mmu-miR-804
- mmu-miR-30e-5p
- mmu-miR-759
- mmu-miR-290a-5p
- mmu-miR-301b-3p
- mmu-miR-26a-5p
- mmu-miR-143-5p
- mmu-miR-466d-3p
- mmu-miR-671-5p
- mmu-miR-467g
- mmu-miR-297b-3p
- mmu-miR-5135
- mmu-miR-344c-3p
- mmu-miR-129-5p
- mmu-miR-3082-5p
- mmu-miR-139-5p
- mmu-miR-125b-5p
- mmu-miR-466f-3p
- mmu-miR-9-5p
- mmu-miR-339-5p
- mmu-miR-451a
- mmu-miR-466a-3p
- mmu-miR-1192
- mmu-miR-362-3p
- mmu-miR-92a-3p
- mmu-miR-466m-3p
- mmu-miR-363-5p
- mmu-miR-124-3p
- mmu-miR-29a-3p
- mmu-miR-29b-3p
- mmu-miR-669m-3p
- mmu-miR-329-3p
- mmu-miR-466i-3p
- mmu-miR-1946a
- mmu-miR-495-3p
- mmu-miR-340-5p
- mmu-miR-466b-3p
